Visual symptoms
Homo sapiens, Enrichr library DisGeNET

Set type: genes associated with a disease
Resource: https://www.disgenet.org

Genes (13):
CSF2, CUX1, PMEL, PRNP, RPE65, NFKB2, LAMC2, SND1, ASCC2, OAS3, TPX2, SART3, MFN2
